Regulator: PAWR (pro-apoptotic WT1 regulator)
Organism: Homo sapiens
Source: RegNetwork

Targets (14):
AATF ATP5F1C BCL2 CCN3 DAPK3 HSPA5 PAWR PML PRKCZ RRAS2 SLC5A7 TFPT THAP1 WT1
